HuBMAP ASCT+B Annotations
Organism: Homo sapiens
Source: Harmonizome
Anatomical structure and cell type biomarker annotations from the HuBMAP ASCT+B tables

## Large intestine_CT1_venule endothelium
Genes: CD34, CD36, PECAM1

## Liver_CT1_pericentral hepatocyte
Genes: CYP3A4, GLUL

## Palatine tonsil_CT2_germinal center B cell CD21
Genes: CD14, CD19, CD27, CR2, KRT20, PDCD1

## Brain_CT2_OPC 35
Genes: OLIG1

## Brain_CT2_CGE 285
Genes: PENK, VIP

## Placenta_CT1_extravillous trophoblast
Genes: HLA-G, KRT7, MCAM, PLAC8

## Brain_CT2_CGE 283
Genes: CXCL14, SEMA3C, SYT10

## Brain_CT2_Midi 438
Genes: NPPC, NPSR1

## Knee_CT2_Reparative Chondrocyte
Genes: ACAN, CILP, LOX

## Small intestine_CT1_neutrophil
Genes: FCGR3B, FUT4

## Brain_CT2_Splat 402
Genes: LMNTD1, SST

## Large intestine_CT1_tuft cell
Genes: DCLK1, POU2F3, PTGS1, TRPM5

## Peripheral nervous system_CT1_neuron
Genes: ENO2

## Pancreas_CT2_B lymphocyte
Genes: CD19, KRT20, PTPRC

## Brain_CT2_MSN 220
Genes: ISL1, MKX, PCSK6

## Spleen_CT1_Red Pulp Reticular Cell
Genes: CXCL12, ICAM1

## Kidney_CT1_Papillary Tip Epithelial Cell
Genes: GPX2, KRT5, TACSTD2, TP63

## Fallopian tube_CT2_fibroblast-mesenchymal cell
Genes: ENG, NT5E, THY1

## Knee_CT2_Effector Chondrocyte
Genes: CHAD, IGFBP7, STC2

## Brain_CT2_CA4 190
Genes: FREM2, HGF

## Large intestine_CT1_surface intraepithelial CD4-CD8- lymphocyte alpha/beta
Genes: CD2, CD5, CD7

## Peripheral nervous system_CT4_nodose ganglion PVALB neuron
Genes: PVALB

## Heart_CT1_pacemaker cardiomyocyte
Genes: GJC1, HCN4

## Fallopian tube_CT1_B cell
Genes: CD79A

## Prostate gland_CT1_basal epithelia
Genes: KRT14, KRT5, S100A2

## Brain_CT2_Exc L5 FEZF2 CSN1S1
Genes: OPN4, VAT1L

## Palatine tonsil_CT1_fibroblast
Genes: KRT18, KRT19, KRT7, KRT8

## Brain_CT2_LLC 268
Genes: CHST9, CMTM8, EYA4, TACR1

## Brain_CT2_EMSN 233
Genes: CADPS2, PCDH11X

## Spleen_CT1_Memory CD8+ T Cell
Genes: CD4, CD8A

